phosphatidylinositol phosphate 5-phosphatase activity
Xenopus tropicalis, Gene Ontology annotations

Catalysis of the removal of the 5-phosphate group of a phosphatidylinositol phosphate.

Identifier: GO:0034595
Synonyms: phosphoinositide 5-phosphatase activity; polyphosphoinositol lipid 5-phosphatase activity
Parent terms: is a phosphatidylinositol phosphate phosphatase activity
Child terms with annotated genes: phosphatidylinositol-4,5-bisphosphate 5-phosphatase activity (14); phosphatidylinositol-3,4,5-trisphosphate 5-phosphatase activity (10); phosphatidylinositol-3,5-bisphosphate 5-phosphatase activity (1); phosphatidylinositol-5-phosphate phosphatase activity (1)
Aspect: molecular function
Evidence codes: IEA electronic annotation

Genes annotated directly (2):
- ocrl (oculocerebrorenal syndrome of Lowe): enables, IEA
- inpp5b (inositol polyphosphate-5-phosphatase B): enables, IEA

Further genes annotated to more specific terms (17):
emilin2, fig4, inpp5d, inpp5e, inpp5j, inpp5k, inppl1a, inppl1b, LOC101731958, LOC101734556, LOC101734627, LOC101735025, LOC116409534, ptpmt1, sec16a, synj1, synj2
